# KP-4

Organism: Homo sapiens
Source: Enrichr library DepMap WG CRISPR Screens Broad CellLines 2019
Set type: genes whose CRISPR knockout reduces the fitness of a cancer cell line
Resource: https://depmap.org/

Genes (310):
AARD, ABCG1, ACAD9, ACOT12, ACSL3, ADAT3, AHCYL1, ALX3, ANKS6, ARHGEF7, ARMC5, ASF1A, ASH2L, ATP2B1, ATP2C1, ATP5F1A, ATP5MC1, ATP5MG, ATP5PB, ATP5PF, ATP5PO, ATPAF2, BET1, BPTF, BRAT1,
BRD2, BTF3, C3orf38, CARS2, CCDC78, CCP110, CD2BP2, CDKL2, CDS2, CEP152, CEP55, CEPT1, CHP1, CNTNAP3B, COA6, COL17A1, COQ5, COQ6, COQ7, COX10, COX11, COX18, COX19, COX6A1, CPD,
CTDNEP1, CTU1, CUL7, CWC25, DARS2, DCPS, DDX28, DDX39B, DEPDC1, DERL2, DET1, DHRS7B, DIAPH3, DIS3L, DNAJA1, DPF2, DPH1, DPH2, DPH5, DPPA2, DPY30, DROSHA, DYNLT1, E2F3, EED,
EGLN2, EIF3J, EIF4EBP1, ELMO2, ENSA, ESRRA, EXOC2, FAM219A, FDX1, FDX2, FIS1, FLII, FMO1, FOSL1, FOXL2, FOXRED1, FURIN, GABPB1, GADD45GIP1, GATB, GATC, GFM2, GGT1, GLRX3, GOLGA6B,
GOLGA6L10, GPHRA, GPI, GTPBP10, GTPBP8, H2AC14, H2AC18, H2BC10, H2BC15, H2BC18, H3C1, H4C12, HCRTR1, HEXIM1, HNRNPA2B1, HNRNPCL1, HSP90AB1, IBA57, IDH3A, IFNA21, IFNLR1, IGSF3, INO80B, INTS12, ITGAV,
JUN, KAT14, KCTD10, KIF20A, KIF22, KMT2B, KMT5A, KNTC1, KRAS, KRT17, KRTAP10-9, KRTAP19-3, KRTAP19-8, LCE1E, LCMT1, LENG1, LEO1, LIG1, LIG3, LIMS1, LIN54, LLPH, LSM10, MAP2K7, MCAT,
MDC1, MECR, MEIOC, MPP3, MRM2, MRM3, MRPL1, MRPL23, MRPL30, MRPL37, MRPL46, MRPL47, MRPL48, MRPL51, MRPL58, MRPS17, MRPS18C, MRPS2, MRPS28, MRPS30, MTERF3, MTERF4, MTG1, MTRF1L, MTRFR,
NARS2, NDUFA10, NDUFAF1, NDUFAF4, NDUFAF5, NDUFAF7, NDUFB2, NDUFB3, NDUFB7, NDUFB9, NDUFC2, NDUFS1, NDUFS3, NDUFS7, NDUFS8, NEUROG3, NFATC2IP, NFYA, NGRN, NISCH, NLRP13, NOA1, NPIPA5, NPIPB5, NRBF2,
NSUN4, NUBPL, NUFIP1, NUP50, NUP58, OPA1, OR4A47, OR4N2, OSBP, OVOL2, OXSM, PAGR1, PAICS, PALB2, PARN, PAXIP1, PCNX3, PDCD6IP, PDE12, PDS5A, PEX1, PEX26, PEX6, PF4, PGLS,
PIGS, PITRM1, POLG, POLR1G, PSPC1, PTCD1, PTDSS1, PUM1, PXN, PYURF, RASGRP1, RBM15, RBM5, RHOA, RPIA, RPUSD3, RPUSD4, SCAF4, SCO1, SDF2L1, SEPTIN2, SERF2, SET, SGPP1, SIGMAR1,
SIVA1, SMARCA4, SMARCA5, SNRPA, SNRPB2, SNX22, SOX10, SP3, SPG21, SPNS1, SPRING1, SRD5A3, SREBF1, SSB, SYT5, TAF1A, TAF4, TEFM, TFB1M, TIMMDC1, TM7SF2, TMEM11, TMEM41A, TRIM37, TRIM49C,
TRIT1, TRMT10C, TRMT6, TRMT61A, TRNAU1AP, TRUB2, TUBD1, TUSC2, TVP23C, TWF1, TXN2, UBE2C, UQCC1, UQCC2, VCPIP1, VPS37C, VPS54, VPS72, WDR48, WDR54, WDR83, WDR83OS, WDTC1, WRAP53, WWTR1,
YBEY, YPEL1, YPEL3, ZC3H11A, ZNF133, ZNF174, ZNF335, ZNF506, ZNF622, ZNF658
